Set: IL2RB
Organism: Homo sapiens
Source: Harmonizome dataset MSigDB Cancer Gene Co-expression Modules
Set type: co-expressed gene
Association: gene-gene associations by co-expression of genes across collections of microarray samples
Measurement: gene expression by microarray or RNA-seq
interleukin 2 receptor, beta. The interleukin 2 receptor, which is involved in T cell-mediated immune responses, is present in 3 forms with respect to ability to bind interleukin 2. The low affinity form is a monomer of the alpha subunit and is not involved in signal transduction. The intermediate affinity form consists of an alpha/beta subunit heterodimer, while the high affinity form consists of an alpha/beta/gamma subunit heterotrimer. Both the intermediate and high affinity forms of the receptor are involved in receptor-mediated endocytosis and transduction of mitogenic signals from interleukin 2. The protein encoded by this gene represents the beta subunit and is a type I membrane protein. [provided by RefSeq, Jul 2008] (NCBI Entrez Gene Database, 3560)
Link: http://www.broadinstitute.org/gsea/msigdb/cards/GNF2_IL2RB

Genes (47):
ABHD17A, ADGRG1, ARL4C, ASCL2, CCL4, CD160, CD244, CD247, CD7, CST7, CTSW, CX3CR1, GNLY, GNPTAB, GZMA, GZMH, GZMM, IL18RAP, IL2RB, KIR2DL1, KIR2DS2, KIR2DS4, KIR3DL1, KIR3DL2, KIR3DL3,
KLRC3, KLRD1, KLRF1, LAIR2, MATK, MYOM2, NCR3, NKG7, PRF1, PRKCH, PTGDR, PTGER2, PTPN4, RAB29, RUNX3, S1PR5, SPON2, SUN2, TBX21, TRD, TTC38, XCL2
